Transcription factor: DACH2 (dachshund family transcription factor 2)
Species: Homo sapiens
Database: ChEA3 tissue library, muscle
Content: genes co-expressed with the factor in samples of this tissue

Co-expressed genes (300):
GABRG1, AC105342.1, AC008565.1, MGAT4D, RP1-274L7.4, TDRD15, MORC1, CFHR5, FOXD4L5, ADAM18, COL6A5, GRM5, RP11-341D18.2, CDH7, GRAMD4P3, PCSK5, ZNF355P, ANKRD31, RAD51AP2, LRTM3, ABCC13, AMER2, SLCO1A2, ZNF72BP, CYSLTR1,
GS1-54N10.1, GABRR3, SKINT1L, C18orf63, DLGAP2, CCDC73, ADAM7, ROCK1P1, OR11A1, ADAM2, AKR1B10P2, SLC15A5, TOPAZ1, DSG4, ELAVL4, HAUS6P2, UGT8, HHLA1, PPIAL4G, ANKRD20A8P, BNIP3P41, GRIN2B, SCML4, VN1R7P, TBC1D8B,
ST8SIA3, DCDC1, LDHAL6CP, ANKRD20A3P, OR4A14P, OPRM1, MUC7, CFHR4, HTN1, MAB21L3, GRID2, CDC27P1, MORC4, RP4-791C19.1, GOLGA8CP, REXO1L1P, TMEM45A, TCP10L3, KSR2, CFAP54, OR2H1, PHKBP1, USP17L11, GABRG3, RP11-241F15.3,
ABCA13, KMO, C1orf141, BAGE2, SVOPL, RAB6C-AS1, CNGB3, CHIAP2, RFX4, HTR2C, PIWIL1, BLOC1S6, RP11-574M7.1, SAGE4P, RP11-626K17.5, ANKRD30BP2, SPATA31D5P, FTO, TMCO5A, CSMD3, ARHGAP42P5, ASB3, GABRA1, UGT2A1, STPG2,
FAM9B, ZNF804B, MIPOL1, ADGRG4, TENT5D, PCDHA4, ANKRD36BP2, ASTN2, BOD1L2, OFCC1, MC2R, SLC9A4, USH2A, CIBAR2, TRPC5, ODF2L, XKR9, PACRGL, PARP15, EFCAB6, ATP5MGL, CDC27P3, RGS13, RP11-166J5.1, SSX6P,
MGAT4C, ORC4, MRE11P1, OR4F17, ACTR3BP2, EXD1, SLC17A6, SRRM4, VN2R3P, KPNA5, KCNV1, RP11-342F21.1, RP11-153M7.3, PLA2G4D, TMEM212, GLYATL1, TTLL9, RP11-407P18.1, DCC, SPC25, GNGT1, CTD-2311M21.2, CCDC169, RP11-1134I14.2, CCDC122,
ST18, SLC6A14, ZSCAN30, WDPCP, BRS3, GRM4, NME7, SERPINI2, TBC1D32, SULT1B1, XRCC2, HRG, CFAP65, AC008132.13, TAF1L, CALB1, SRD5A1, C4orf36, MROH2B, TMPRSS3, ARMC3, AP002962.1, DNAH8, DNAH7, GOLGA8F,
CFAP69, NOS2P3, RP11-448K10.1, PIK3C2G, HYDIN, FAM241A, TCTN1, FSIP2, POTEC, OTP, XKR7, RP11-557C9.1, AC009541.1, GNRHR2, HTN3, RNF17, KLRD1, RP3-428A13.1, CYP46A1, PAK5, GLIPR1L2, SALL1P1, REDIC1, GXYLT1P3, DCAF4L2,
WDR72, RP11-526D8.7, RGSL1, SUCLG2P4, EYS, INTU, ZNF519P1, DYNAP, SLCO1B1, RP11-749H20.3, OPHN1, KYNU, ACSM2B, AC018717.2, ZDHHC15, TRAPPC3L, ZNF101P1, SHISA9, MOBP, TPTE, FRK, ATP5F1AP10, MTCO1P1, ZC3H11D, SLC17A3,
ZNF519, CLLU1, SLITRK2, GABRG2, CYP7A1, TEX28, RP11-189G24.2, PABPC1P12, HERC2P8, FAM228B, SLC9C2, LRRK1, RP11-698E18.1, ATP10B, HSF5, RP11-308D16.2, FAM135B, GPRC6A, RP11-536C10.3, POU2AF1, DNAH6, RP11-629F19.1, GXYLT1P4, STK33, AC073065.3,
RP11-64C12.3, CPXCR1, CH17-125A10.1, RP11-331G2.6, XKR4, MYT1L, OR12D3, ZKSCAN3, HERC2P5, ANKEF1, SLC18A1, TCAF2, SCD5, NPB, FAM111B, F13B, UTS2B, EPPIN, RP11-153I24.5, FUT9, RP11-313J2.1, TESPA1, AL023806.1, CDKL5, GPR12,
SHCBP1L, L2HGDH, SFTPB, KIAA1328, NIBAN3, TEX13C, TCP11X2, FCRL4, ADAMTSL3, TEX11, CHST9, ZNF471, SEMG2, SLC19A4P, GALNTL5, AC009299.4, ACSM2A, IYD, RNASE9, CRIPTO3, IGFL4, GABRA4, AOX3P, CLDN16, B3GAT1
